Organism: Homo sapiens
Source: miEAA, miRPathDB GO Molecular function mature

microRNAs (3):
hsa-miR-4755-5p, hsa-miR-5006-3p, hsa-miR-583

microRNA set: manganese ion binding
